Organism: Homo sapiens
Source: Alliance of Genome Resources disease annotations
Evidence codes: IAGP association of genotype and phenotype; IEA electronic annotation; IMP mutant phenotype

Associated genes (1):
- G6PC1 (glucose-6-phosphatase catalytic subunit 1): implicated via orthology, IEA based on G6pc1 (Mmu) | implicated, IAGP PMID:11851840; IMP PMID:20389290; IAGP

Disease: glycogen storage disease Ia
A glycogen storage disease I that has material basis in homozygous or compound heterozygous mutation in the G6PC gene, which encodes glucose-6-phosphatase (G6Pase), on chromosome 17q21.
Identifier: DOID:2749
Synonyms: G6PC1-RELATED CONDITION; GLUCOSE-6-PHOSPHATASE DEFICIENCY; GLYCOGEN STORAGE DISEASE DUE TO GLUCOSE-6-PHOSPHATASE DEFICIENCY TYPE IA; glycogen storage disease type 1A; glycogen storage disease type IA; GSD1A
Parent terms: is a autosomal recessive disease; is a glycogen storage disease I
